# GOCC_EXTERNAL_SIDE_OF_PLASMA_MEMBRANE

Organism: Homo sapiens
Source: MSigDB 2026.2.Hs, GO cellular component

external side of plasma membrane

Members (387):
ABCA1, ABCB1, ABCC4, ABCG1, ABCG2, ACE, ACKR2, ACKR3, ACKR4, ADA, ADAM20, ADAM21, ADAM29, ADAM30, ADAM9, ADGRA3, ADGRE1, ALCAM, AMOT, ANO1, ANPEP, ANTXR1, ANTXR2, ANXA5, AQP4,
ASGR1, ASGR2, ASTN1, ATP1B2, ATP6AP2, AZGP1, B2M, B4GALT1, BCAM, BMPR1A, BTN1A1, BTN2A1, BTN2A2, BTN2A3P, BTN3A1, BTN3A2, BTN3A3, BTNL10P, BTNL2, BTNL3, BTNL8, BTNL9, CA4, CALR, CAPN2,
CCR1, CCR10, CCR2, CCR3, CCR4, CCR5, CCR6, CCR7, CCR8, CCR9, CCRL2, CD14, CD163, CD163L1, CD19, CD1A, CD1B, CD1C, CD1D, CD1E, CD2, CD200R1, CD200R1L, CD207, CD209,
CD22, CD226, CD24, CD244, CD248, CD27, CD274, CD276, CD28, CD33, CD34, CD36, CD3D, CD3E, CD3G, CD4, CD40, CD40LG, CD48, CD5, CD58, CD59, CD69, CD74, CD79A,
CD79B, CD80, CD83, CD84, CD86, CD8A, CD9, CDH13, CDH5, CEACAM21, CHRNA4, CHRNA7, CHRNB2, CLCN3, CLEC10A, CLEC12B, CLEC14A, CLEC17A, CLEC2A, CLEC2B, CLEC2D, CLEC4A, CLEC4C, CLEC4D, CLEC4E,
CLEC4F, CLEC4G, CLEC4M, CLEC6A, CLPTM1, CNTFR, COLEC10, COLEC11, CRLF1, CRLF2, CSF2RA, CSF2RB, CSF3R, CTLA4, CTSB, CTSK, CUBN, CX3CR1, CXCL10, CXCL12, CXCL9, CXCR1, CXCR2, CXCR3, CXCR4,
CXCR5, CXCR6, DAG1, DNAI2, ECE1, EFNA5, ENG, ENOX2, ENPEP, ENPP3, ENTPD1, EPHA5, EPOR, ERMAP, F10, F2, F3, FAS, FASLG, FCER1A, FCER1G, FCER2, FCGR1A, FCGR1BP, FCGR2A,
FCGR2B, FCGR2C, FCGR3A, FCGR3B, FCGRT, FCN1, FCN2, FCN3, FCRL1, FCRL2, FCRL3, FCRL4, FCRL5, FCRL6, FCRLA, FCRLB, FGA, FGB, FGF8, FGG, FLOT1, FOLR1, FOLR2, GFRA1, GFRA2,
GFRA3, GFRA4, GFRAL, GHR, GLRA1, GP1BA, GP2, GPC4, GPIHBP1, GRIA1, GRIA2, GSR, HEPACAM, HFE, HHLA2, HLA-A, HLA-B, HLA-C, HLA-DRB1, HLA-E, HLA-F, HLA-G, HLA-H, HYAL2, ICAM1,
ICOS, ICOSLG, IDE, IGSF21, IL11RA, IL12RB1, IL12RB2, IL13, IL13RA1, IL13RA2, IL17A, IL21R, IL23R, IL2RA, IL2RB, IL2RG, IL31RA, IL33R, IL3RA, IL40, IL4R, IL5RA, IL6R, IL6ST, IL7R,
IL9R, INSR, ITGA1, ITGA2, ITGA2B, ITGA3, ITGA5, ITGA6, ITGAE, ITGAL, ITGAM, ITGAV, ITGAX, ITGB1, ITGB2, ITGB3, ITGB6, KCNJ3, KDR, KIT, KLRC4-KLRK1, KLRD1, KLRK1, LAG3, LAMP1,
LCT, LDLR, LEPR, LIFR, LILRB1, LRP2, LRRC24, LY6G5B, LY6G5C, LY6G6C, LY6G6D, LY9, MASP1, MASP2, MBL2, MCAM, MFGE8, MICA, MICB, MILR1, MOG, MPL, MR1, MS4A1, MS4A2,
MUC16, MUC17, NCAM1, NEU3, NRCAM, NT5E, OSMR, P2RX1, P2RX7, P4HB, PCSK9, PDCD1, PDCD1LG2, PDGFRA, PECAM1, PKHD1, PLAU, PLAUR, PLET1, PLG, PRLR, PRND, PRNP, PTPRC, RAET1E,
RAET1G, RAET1L, ROBO4, RS1, RTN4R, RTN4RL2, S1PR1, SCNN1A, SCNN1B, SCNN1G, SCUBE1, SDC1, SELE, SELL, SELP, SEMA7A, SERPINA5, SLAMF1, SLAMF6, SLAMF7, SLAMF8, SLAMF9, SLC22A11, SLC2A4, SLC38A1,
SLC4A3, SLC7A5, SPA17, SPN, ST14, STAB2, TAS2R16, TCN2, TFR2, TFRC, TGFBR2, TGFBR3, THBD, THBS1, THY1, TLR4, TLR8, TMC1, TMEM123, TNF, TNFRSF11A, TNFRSF13B, TNFRSF13C, TNFRSF14, TNFRSF18,
TNFRSF4, TNFRSF9, TRGV9, TRPM8, ULBP1, ULBP2, ULBP3, UMODL1, VCAM1, VSTM5, VTCN1, XCR1

Exact source: GO:0009897
